# immunodeficiency 35

Organism: Drosophila melanogaster
Source: Alliance of Genome Resources disease annotations
Evidence codes: IEA electronic annotation

A primary immunodeficiency disease characterized by increased susceptibility to mycobacterial infection after BCG vaccination and impaired cellular responses to IL-12, IFN-alpha/beta, IL-23, and IL-10 that has material basis in homozygous or compound heterozygous mutation in the TYK2 gene on chromosome 19p13.2.

Associated genes (1):
- hop (hopscotch): implicated via orthology, IEA based on TYK2 (Hsa)

Identifier: DOID:0111989
Synonyms: autosomal recessive HIES with atypical mycobacteriosis; autosomal recessiv HIES with atypical mycobacteriosis; Hyper-IgE Syndrome with Atypical Mycobacteriosis, Autosomal Recessive; IMD35; susceptibility to infection due to TYK2 deficiency; TYK2 Deficiency
Parent terms: is a autosomal recessive disease; is a hyper IgE syndrome; is a primary immunodeficiency disease
